PDLIM4 (PDZ and LIM domain 4)
Homo sapiens, RegNetwork

Targets (5):
- TRIP6 (thyroid hormone receptor interactor 6)
- ABCA1 (ATP binding cassette subfamily A member 1)
- PTPN13 (protein tyrosine phosphatase non-receptor type 13)
- ZNF408 (zinc finger protein 408)
- RBPMS (RNA binding protein, mRNA processing factor)
